GO term: mannosidase activity
Species: Xenopus laevis
Database: Gene Ontology annotations
Description: Catalysis of the hydrolysis of mannosyl compounds, substances containing a group derived from a cyclic form of mannose or a mannose derivative.
Identifier: GO:0015923
Parent terms: is a hydrolase activity, hydrolyzing O-glycosyl compounds
Child terms with annotated genes: alpha-mannosidase activity (19); beta-mannosidase activity (1)
Aspect: molecular function
Evidence codes: IEA electronic annotation

Genes annotated directly (3):
- man2a2.S (mannosidase, alpha, class 2A, member 2 S homeolog): enables, IEA
- man2a2.L (mannosidase, alpha, class 2A, member 2 L homeolog): enables, IEA
- man2a1.L (mannosidase, alpha, class 2A, member 1 L homeolog): enables, IEA

Further genes annotated to more specific terms (17):
man1c1.S, man1a2.L, man2b2.L, edem2.L, man2c1.L, manea.L, maneal.L, man1c1.L, man1a1.L, man2b1.L, manba.L, maneal.S, man1a1.S, edem3.L, man1b1.L, edem1.L, edem3.S
